# negative regulation of anaphase-promoting complex-dependent catabolic process

Organism: Schizosaccharomyces pombe
Source: Gene Ontology annotations
Aspect: biological process
Evidence codes: IMP mutant phenotype

Any process that stops, prevents or reduces the frequency, rate or extent of anaphase-promoting complex-dependent catabolic process.

Genes annotated directly (1):
- cdc2 (cyclin-dependent protein kinase Cdk1/Cdc2): involved in, IMP PMID:10921876; IMP (happens during mitotic G1 phase) PMID:10921878

Identifier: GO:1905785
Parent terms: is a negative regulation of proteasomal ubiquitin-dependent protein catabolic process; is a regulation of anaphase-promoting complex-dependent catabolic process
Regulates: negatively regulates anaphase-promoting complex-dependent catabolic process
